# SPARCL1

Organism: Homo sapiens
Source: miEAA, NPInter mature

microRNAs (157):
hsa-miR-101-3p, hsa-miR-105-3p, hsa-miR-106a-3p, hsa-miR-106b-3p, hsa-miR-1179, hsa-miR-1182, hsa-miR-1207-3p, hsa-miR-1237-3p, hsa-miR-1244, hsa-miR-1246, hsa-miR-125b-2-3p, hsa-miR-1267, hsa-miR-1269a, hsa-miR-1279, hsa-miR-1283, hsa-miR-129-2-3p, hsa-miR-1290, hsa-miR-1297, hsa-miR-130a-3p, hsa-miR-130b-3p, hsa-miR-136-3p, hsa-miR-138-2-3p, hsa-miR-139-3p, hsa-miR-140-3p, hsa-miR-144-3p,
hsa-miR-146a-3p, hsa-miR-153-3p, hsa-miR-154-3p, hsa-miR-15b-3p, hsa-miR-16-1-3p, hsa-miR-16-2-3p, hsa-miR-17-3p, hsa-miR-183-3p, hsa-miR-186-3p, hsa-miR-187-3p, hsa-miR-190a-5p, hsa-miR-190b-5p, hsa-miR-19a-3p, hsa-miR-19b-1-5p, hsa-miR-19b-2-5p, hsa-miR-202-3p, hsa-miR-20a-3p, hsa-miR-20b-3p, hsa-miR-216a-3p, hsa-miR-219a-1-3p, hsa-miR-219a-2-3p, hsa-miR-22-3p, hsa-miR-221-3p, hsa-miR-222-3p, hsa-miR-224-3p,
hsa-miR-26a-2-3p, hsa-miR-26b-3p, hsa-miR-27a-3p, hsa-miR-27b-3p, hsa-miR-2909, hsa-miR-300, hsa-miR-301a-3p, hsa-miR-301b-3p, hsa-miR-302a-3p, hsa-miR-302b-3p, hsa-miR-302c-3p, hsa-miR-302d-3p, hsa-miR-302e, hsa-miR-30a-3p, hsa-miR-30b-3p, hsa-miR-30c-1-3p, hsa-miR-30d-3p, hsa-miR-30e-3p, hsa-miR-3143, hsa-miR-3145-3p, hsa-miR-3146, hsa-miR-3152-3p, hsa-miR-3153, hsa-miR-3164, hsa-miR-3167,
hsa-miR-3182, hsa-miR-338-3p, hsa-miR-33a-3p, hsa-miR-33b-3p, hsa-miR-340-3p, hsa-miR-369-3p, hsa-miR-372-3p, hsa-miR-373-3p, hsa-miR-374a-3p, hsa-miR-376a-5p, hsa-miR-378a-3p, hsa-miR-378b, hsa-miR-378c, hsa-miR-380-3p, hsa-miR-381-3p, hsa-miR-409-3p, hsa-miR-410-3p, hsa-miR-422a, hsa-miR-4266, hsa-miR-4275, hsa-miR-4289, hsa-miR-4295, hsa-miR-4299, hsa-miR-431-3p, hsa-miR-448,
hsa-miR-450b-3p, hsa-miR-454-3p, hsa-miR-485-3p, hsa-miR-487a-3p, hsa-miR-490-3p, hsa-miR-493-3p, hsa-miR-495-3p, hsa-miR-497-3p, hsa-miR-498-5p, hsa-miR-505-3p, hsa-miR-507, hsa-miR-508-3p, hsa-miR-511-5p, hsa-miR-513a-3p, hsa-miR-513b-5p, hsa-miR-517b-3p, hsa-miR-519a-3p, hsa-miR-519b-3p, hsa-miR-519c-3p, hsa-miR-519d-3p, hsa-miR-520a-3p, hsa-miR-520b-3p, hsa-miR-520c-3p, hsa-miR-520d-3p, hsa-miR-520e-3p,
hsa-miR-520g-3p, hsa-miR-520h, hsa-miR-525-3p, hsa-miR-526b-3p, hsa-miR-543, hsa-miR-548c-3p, hsa-miR-548q, hsa-miR-557, hsa-miR-558, hsa-miR-561-3p, hsa-miR-562, hsa-miR-563, hsa-miR-569, hsa-miR-573, hsa-miR-578, hsa-miR-580-3p, hsa-miR-582-3p, hsa-miR-586, hsa-miR-616-3p, hsa-miR-619-3p, hsa-miR-627-5p, hsa-miR-631, hsa-miR-633, hsa-miR-643, hsa-miR-653-5p,
hsa-miR-655-3p, hsa-miR-656-3p, hsa-miR-875-3p, hsa-miR-876-3p, hsa-miR-924, hsa-miR-93-3p, hsa-miR-944
